Organism: Xenopus tropicalis
Source: Alliance of Genome Resources disease annotations
Evidence codes: IEA electronic annotation

Associated genes (1):
- fbxo31 (F-box protein 31): implicated via orthology, IEA based on FBXO31 (Hsa)

Disease: autosomal recessive intellectual developmental disorder 45
An autosomal recessive intellectual developmental disorder that has material basis in homozygous mutation in the FBXO31 gene on chromosome 16q24.
Identifier: DOID:0081209
Synonyms: FBXO31-RELATED CONDITION; INTELLECTUAL DISABILITY, AUTOSOMAL RECESSIVE 45; mental retardation, autosomal recessive 45; MRT45
Parent terms: is a autosomal recessive intellectual developmental disorder
